GO term: D-ribulokinase activity
Species: Macaca mulatta
Database: Gene Ontology annotations
Description: Catalysis of the reaction: ATP + D-ribulose = ADP + D-ribulose 5-phosphate.
Identifier: GO:0019150
Parent terms: is a phosphotransferase activity, alcohol group as acceptor; is a carbohydrate kinase activity
Aspect: molecular function
Evidence codes: IBA biological aspect of ancestor; IEA electronic annotation

Genes annotated directly (1):
- FGGY (FGGY carbohydrate kinase domain containing): enables, IBA; IEA
